Organism: Homo sapiens
Source: GeneSigDB
Tissue: Breast
Study organism: Human
Platform: multiple platforms
Source paper: PMID 18662380, S3-ESR11

Genes (287):
ABAT, ACADSB, ACOT9, ADCY9, ADIRF, AFF3, AGR2, AGR3, AKR7A3, AL928654.7, ALDH1A3, ANKRA2, ANXA1, ANXA9, APBB2, AR, ARL3, ARL4C, ASS1, ATOSA, B3GNT5, BCAS4, BCL11A, BCL2, BTG3,
C1R, CA12, CACNA2D2, CCDC170, CCND1, CDC50B, CDH3, CDK17, CDK2AP1, CELSR1, CELSR2, CERS2, CFAP184, CHAD, CHMP2A, CHST11, CIRBP, CISH, CLSTN2, COG2, COX6C, CPEB2, CREB3L2, CRYAB, CSAD,
CSRP2, CSTB, CTSC, CX3CL1, CXCL1, CXXC5, CYB5R1, CYP2B6, DACH1, DAPK1, DCAF10, DCPH1, DNAAF11, DNAJC12, DNALI1, DSC2, ECI1, EEF1A2, EFHC1, EGFR, ELOVL2, EN1, ERBB3, ERBB4, ESR1,
EVA1B, EVL, FAAH, FABP7, FAM171A1, FAM174A, FAM174B, FAM234B, FAT1, FBP1, FOXA1, FOXC1, FUT8, GABRP, GAMT, GATA3, GFRA1, GPD1L, GPM6B, GPRC5B, GREB1, GSTP1, HAGH, HHAT, HMGCL,
HPN, HSD17B4, IFT88, IGF1R, IKBKB, IL6ST, IMPA2, INPP4B, INPP5J, IRS1, IRX5, ITM2C, JADE2, KCNK15, KCNN4, KCTD3, KCTD6, KDM4B, KIAA0040, KIAA0232, KLF5, KRT16, KRT18, KRT7, LBR,
LDHB, LMO4, LONRF2, LPIN1, LRBA, LYN, MACIR, MAGED2, MALL, MAPRE2, MAPT, MCCC2, MED13L, MICALL1, MID1, MINDY1, MISP, MLPH, MOAP1, MPP2, MREG, MRTFB, MSL3, MSN, MYB,
MYG1, MYO10, MYO5C, NAT1, NCK2, NDUFA2, NECAB3, NECTIN2, NFIB, NFIL3, NHERF1, NKAIN1, NME3, NME5, NOVA1, NPDC1, NPRL2, ODC1, P4HTM, PARD6B, PDZK1, PELI1, PFKP, PHGDH, PIERCE1,
PIGT, PLAGL1, PLCG2, PLIN2, PLOD1, PNRC1, POLR3K, PREX1, PRKX, PRNP, PROM1, PRR15, PSAT1, PTP4A2, PUM3, QDPR, RAB17, RAB26, RABEP1, RALGPS1, RARA, RARRES1, RBKS, RBM47, RBMS1,
REEP5, REPS2, RERG, RETREG1, RGMA, RHOB, RMND1, RMND5B, RNF103, RNF145, ROGDI, RP5-892G19.1, RUNX3, S100A8, SALL2, SCCPDH, SCNN1A, SCPEP1, SCUBE2, SEL1L3, SERPINA5, SFRP1, SIAH2, SIGIRR, SIRPA,
SKP1, SLC16A6, SLC19A2, SLC22A5, SLC27A2, SLC39A6, SLC5A6, SLC67A1, SLPI, SMCO4, SOD2, SOX10, SOX11, SPDEF, SSH3, ST8SIA1, STARD10, STC2, SUN2, SUSD3, SYBU, TBC1D9, TCEAL1, TCEAL4, TCF7L1,
TCTN1, TES, TESMIN, TFF1, TFF3, THSD4, TJP3, TMBIM4, TMBIM6, TMC4, TMEM123, TNFAIP3, TOB1, TPBG, TPRG1, TRIM2, TRIM29, TSPAN1, TSPAN13, TTC8, TTLL4, TUBB6, TUT4, UBE2E3, UGCG,
UQCRH, VAV3, VGLL1, WFS1, WWP1, WWTR1, XBP1, YBX1, YBX3, ZMYND10, ZNF552, ZNF587

Signature: Breast_Wirapati08_288genes_ESR1_Module
Supplementary Table 3-ESR1 Gene Module; ER-phenotype gene module; the module was populated by genes being significantly correlated to ESR1  as determined in a multivariate linear  model from which the corresponding z-scores were combined in a meta-analytical framework
